# inviable after spore germination, without cell division, abnormal septum morphology, enlarged nucleus

Organism: Schizosaccharomyces pombe
Source: PomBase single-locus phenotype annotations

A phenotype in which a spore germinates to produce an inviable cell that does not divide, and that has a septum with abnormal size, shape, or structure and a nucleus that is larger than normal.

Genes whose perturbation gives this phenotype (1):
- nup189 (nucleoporin Nup98 and Nup96): nup189delta (deletion, microscopy) PMID:15116432

Identifier: FYPO:0004115
Synonyms: inviable after spore germination, undivided cell, abnormal septum morphology, enlarged nucleus; inviable after spore germination, without cell division, abnormal septum formation, enlarged nucleus; inviable following spore germination, without cell division, abnormal septum morphology, enlarged nucleus; inviable germinated spore, without cell division, abnormal septum morphology, enlarged nucleus; lethal after spore germination, without cell division, abnormal septum morphology, enlarged nucleus
Parent terms: is a enlarged nucleus during vegetative growth; is a inviable after spore germination, without cell division, abnormal septum morphology
